Organism: Rattus norvegicus
Source: Alliance of Genome Resources disease annotations
Evidence codes: IEA electronic annotation

Associated genes (1):
- Anapc2 (anaphase promoting complex subunit 2): marker via orthology, IEA based on ANAPC2 (Hsa)

Disease: lung adenoma
A lung benign neoplasm that derives from glandular epithelial cells.
Identifier: DOID:5386
Synonyms: adenoma of lung; pulmonary adenoma
Parent terms: is a lung benign neoplasm; is a adenoma
